Organism: Homo sapiens
Source: ChEA3 tissue library, endocrine glands
Content: genes co-expressed with the factor in samples of this tissue

Co-expressed genes (300):
HIGD1AP1, AC073464.4, RP11-232D9.2, GXYLT1P2, RP11-815J4.5, XTBD1P1, ENTR1P2, UGT3A1, ORM2, ENKUR, NELL1, FBXW4P1, CSNK1A1L, AC005019.2, SERPINI2, CCL23, CLXN, RP11-23J18.1, EEF1GP8, ZDHHC8BP, SYN3, ANPEP, RBP5, RASSF1, CCT6P2,
TLCD4-RWDD3, ZNF710, RP4-635E18.9, ACTG1P11, ACTG1P2, HNRNPA1P17, CNOT7P1, EXOC3L2, CFL1P2, SERTAD3, TMEM88, PIWIL3, STX18, AP002381.2, RPL23AP43, CTD-2086L14.1, TUBG2, CLEC18A, CAPN13, MCUB, ZNF257, RPL8P2, ZCCHC17, AL356289.1, BRD7P2,
GRK7, ZIK1P1, KRABD4, RWDD3, TMEM185A, RP11-705C15.2, ARRDC1, AL353662.1, TOX3, SLC25A38, USP4, RP11-314N13.10, CYP2B7P, FAM180B, MRPL49, TCP11L1, ZSCAN10, NOSIP, LIAS, NPHP1, PRMT2IP, ENTR1, PDIA5, TDRD1, FAM13C,
XRCC1, PDRG1, SLC25A5P1, SUCLA2, DCAF4L1, LDB1, CDK2AP2, LAX1, PLRG1, CUL1, RP11-453N18.1, FRG2C, NIPA2, PCCB, PPP5C, ITIH1, CDKL3, DZIP1, ZNF391, KNG1, ERAL1, ZNF593, UBE2L6, CCM2, AC009245.3,
RP5-859M6.1, CFHR1, GALNT13, KBTBD3, MTCO3P13, ODAD1, XTBD1, IFT43, AC019050.1, RP11-96L14.7, ACVR2A, LRRC37A6P, CCS, EVA1A, GAPDHP71, GSTA3, IMP4, RPIA, AC004980.9, CTD-3105H18.18, ESR2, RP11-3K16.1, NUP54, CAMTA2, CXXC4,
HNRNPA1P6, LMX1B, ETV2, EEF1A1P4, METTL26, GIMAP7, AC013474.4, SDHD, CPSF4, TSEN54, VAMP5, FGF22, LDHC, ODCP, RAB3A, PNPLA3, KCNK10, VENTXP4, CH17-60O17.11, IGHVII-44-2D, FSD1, AHSA1, KLK2, GRM7, RP11-506B6.7,
RP11-313J2.1, RPL35P5, AC010468.1, RP11-64K7.1, ENKD1, AGBL2, CDC42EP1, C2CD2L, METTL6, RP11-472B18.1, MAML1, ARMCX1, COPS4, ZNF563, RP11-339A7.1, HLA-J, GSTA9P, C4orf33, RARS2, ANKRD13C, RPL12P4, MAPDA, INSL6, ASPA, RP11-244E17.1,
RP11-1012A1.4, MKRN3, NTN5, BNIP3P37, DNAJC19, TRPV3, ZNF418, MAP1LC3B2, CTD-2014B16.2, SPOP, XKR5, LYSMD1, SIGLEC1, SIAH2, SH2D6, EFCAB5, RP11-307A17.2, LRRC37A16P, FAM74A4, ZNF681, PSMD10, CMKLR2, POLR3B, TACO1, RECQL4,
KIF6, TMEM223, FAM9B, TECPR1, SEC11C, RNF181, DCX, AKR7L, APOBEC3A, SLC12A3, GPATCH1, ARL2, TMOD2, KIF3C, CCT5, LA16C-431H6.6, VTI1B, SKIDA1, UBE2L5, RP11-215A21.2, NCR1, MRPL19, POLR2I, STK32C, GYG2P1,
NPM1P33, SIVA1, VPS4A, RP11-310N16.1, ISG15, C8orf44, DSG3, FNBP1P1, RNF223, TSPAN17, SLC25A19, BCAP29, SMIM10L2B, HSP90AB7P, CRIPTO3, AK7, GYPC, PPM1F, ATOX1, NT5M, POMK, LRRC10, MYL10, MPV17L2, ANKRD45,
GTF2IP11, MCTS1, FFAR4, PLA2G2C, GEMIN2, NPIPA7, NUDT16L1, CCDC62, NEIL2, NUGGC, NDEL1, ZNF358, FBL, IRF5, MOCS3, EPN2, PCYT1B, ZNF552, DDIT4, SLC10A3, BRD7, B9D2, AUNIP, TACR1, FAM149B1,
ZNF763, ZCCHC4, LRRC8A, SNX2, BCL2L15, CATSPER2P1, DDTL, DACT1, SBNO2, LRRC32, ACTG1P9, EEF1GP2, RP11-551L14.4, ERN2, HP, NAA25, ZSWIM7, RP11-343C2.11, SNW1, PLPP7, HDDC3, METTL23, HNRNPA1P39, UTP4, ZNF271P

Transcription factor: HOXB8 (homeobox B8)
